negative regulation of cellular catabolic process (GO:0031330)
Caenorhabditis elegans, WormEnrichr library GO Biological Process AutoRIF

Set type: genes linked to the term through PubMed papers that mention both

Genes (72):
- agef-1 (SEC7 domain-containing protein)
- apr-1 (Adenomatous polyposis coli protein;Adenomatous polyposis coli protein-related protein 1)
- arf-1 (ADP-ribosylation factor 1-like 2)
- bkip-1 (BK channel Interacting Protein)
- cav-1 (Caveolin;Caveolin-1)
- cav-2 (Caveolin-2)
- cebp-1 (CCAAT/enhancer-binding protein homolog 1)
- ced-10 (Ras-related protein ced-10)
- ckk-1 (Calcium/calmodulin-dependent protein kinase kinase)
- cmk-1 (Calcium/calmodulin-dependent protein kinase type 1)
- crh-1 (CREB homolog crh-1)
- cul-4 (Cullin-4)
- cye-1 (G1/S-specific cyclin-E)
- daf-1 (Cell surface receptor daf-1)
- daf-12 (Nuclear hormone receptor HR3;Nuclear hormone receptor family member daf-12)
- daf-15 (Raptor N-terminal CASPase-like domain-containing protein)
- daf-16 (Forkhead box protein O)
- daf-4 (Cell surface receptor daf-4;Serine/threonine-protein kinase receptor;receptor protein serine/threonine kinase)
- dat-1 (Sodium-dependent dopamine transporter)
- dbl-1 (Protein dbl-1)
- dop-1 (Dopamine receptor 1)
- dpy-27 (Chromosome condensation protein dpy-27)
- dsh-2 (DiSHevelled related)
- eat-4 (Major facilitator superfamily (MFS) profile domain-containing protein;putative vesicular glutamate transporter eat-4)
- egl-19 (Voltage-dependent L-type calcium channel subunit alpha)
- egl-5 (Homeobox protein egl-5)
- F46C5.9 (WD_REPEATS_REGION domain-containing protein)
- gck-1 (Germinal center kinase 1;non-specific serine/threonine protein kinase)
- glp-1 (glp-1/Notch intracellular domain)
- glr-1 (Glutamate receptor 1)
- hsp-4 (Endoplasmic reticulum chaperone BiP homolog;Heat shock 70 kDa protein D)
- hsp-6 (Heat shock protein hsp-6)
- inx-14 (Innexin-14)
- inx-19 (Innexin-19)
- inx-21 (Innexin)
- inx-22 (Innexin)
- inx-8 (Innexin-8)
- inx-9 (Innexin)
- let-23 (Receptor tyrosine-protein kinase let-23;receptor protein-tyrosine kinase)
- lig-4 (DNA ligase IV)
- lin-3 (EGF-like domain-containing protein;Protein lin-3)
- mafr-1 (Repressor of RNA polymerase III transcription MAF1)
- mig-2 (Ras-related C3 botulinum toxin substrate 1;Signal recognition particle protein)
- mig-5 (Segment polarity protein dishevelled homolog mig-5)
- mom-5 (Protein mom-5)
- mrp-1 (ABC-type glutathione-S-conjugate transporter)
- nfyb-1 (Nuclear transcription factor Y subunit nfyb-1)
- nipi-3 (Protein nipi-3)
- npr-12 (G-protein coupled receptors family 1 profile domain-containing protein)
- pcn-1 (Proliferating cell nuclear antigen)
- pmk-1 (Mitogen-activated protein kinase pmk-1)
- rab-3 (Ras-related protein Rab-3)
- rho-1 (Ras-like GTP-binding protein rhoA)
- rpm-1 (E3 ubiquitin-protein ligase rpm-1)
- rsa-2 (Regulator of spindle assembly protein 2)
- skn-1 (BZIP domain-containing protein;Protein skinhead-1)
- slo-2 (RCK N-terminal domain-containing protein)
- sma-6 (Serine/threonine-protein kinase receptor sma-6)
- smc-4 (Structural maintenance of chromosomes protein 4)
- sys-1 (Beta-catenin homolog sys-1)
- tbx-2 (T-box protein 2)
- unc-101 (AP-1 complex subunit mu-1-I;MHD domain-containing protein)
- unc-13 (Phorbol ester/diacylglycerol-binding protein unc-13;Protein kinase C)
- unc-2 (Voltage-dependent calcium channel type A subunit alpha-1)
- unc-29 (Acetylcholine receptor subunit beta-type unc-29)
- unc-38 (Acetylcholine receptor subunit alpha-type unc-38)
- unc-5 (Netrin receptor unc-5)
- unc-6 (Netrin unc-6)
- unc-63 (Acetylcholine receptor subunit alpha-type unc-63)
- unc-87 (Protein unc-87)
- wrm-1 (Armadillo repeat-containing protein wrm-1)
- zyg-1 (putative serine/threonine-protein kinase zyg-1)
